Organism: Homo sapiens
Source: miEAA, miRTarBase mature

microRNAs (6):
- hsa-miR-155-5p
- hsa-miR-16-5p
- hsa-miR-143-3p
- hsa-miR-1-3p
- hsa-miR-30a-5p
- hsa-miR-335-5p

microRNA set: ITGB4
